# ISOC2

Organism: Homo sapiens
Source: Enrichr library BioPlex 2017
Set type: proteins that physically interact with the named protein or belong to its complex
Resource: http://bioplex.hms.harvard.edu/

Genes (16):
- ELP3 (elongator acetyltransferase complex subunit 3)
- PUSL1 (pseudouridine synthase like 1)
- NIT1 (nitrilase 1)
- TGFBRAP1 (transforming growth factor beta receptor associated protein 1)
- ALAD (aminolevulinate dehydratase)
- DNLZ (DNL-type zinc finger)
- INPP5A (inositol polyphosphate-5-phosphatase A)
- IL12RB1 (interleukin 12 receptor subunit beta 1)
- HBS1L (HBS1 like translational GTPase)
- CCDC102A (coiled-coil domain containing 102A)
- APIP (APAF1 interacting protein)
- GTPBP1 (GTP binding protein 1)
- MPP2 (MAGUK p55 scaffold protein 2)
- IFT172 (intraflagellar transport 172)
- SELENOO (selenoprotein O)
- VPS11 (VPS11 core subunit of CORVET and HOPS complexes)
